# GO0008373 sialyltransferase activity

Organism: Mus musculus
Source: miEAA, miRWalk GO mature

microRNAs (10):
- mmu-miR-149-5p
- mmu-miR-17-5p
- mmu-miR-181a-5p
- mmu-miR-19b-3p
- mmu-miR-24-3p
- mmu-miR-26a-5p
- mmu-miR-301b-3p
- mmu-miR-30e-5p
- mmu-miR-7b-5p
- mmu-miR-9-5p
